Organism: Drosophila melanogaster
Source: FlyEnrichr library GO Biological Process GeneRIF Predicted zscore
Set type: genes predicted for the term from their co-expression with genes already linked to it

Genes (13):
- Cap-D2 (CAP-D2 condensin subunit)
- Cep135 (Centrosomal protein 135kDa)
- Chro (Chromator)
- CtBP (C-terminal Binding Protein)
- Ino80 (INO80 complex subunit)
- jumu (jumeau)
- Lam (Lamin)
- N (Notch)
- pod1 (pod1 coronin)
- pon (partner of numb)
- pzg (putzig)
- Tollo (tollo)
- XNP (XNP)

Gene list: Rho protein signal transduction (GO:0007266)
